GO term: S-adenosyl-L-methionine:benzoic acid carboxyl methyl transferase activity
Species: Arabidopsis thaliana
Database: Gene Ontology annotations
Description: Catalysis of the reaction: benzoate + S-adenosyl-L-methionine = methylbenzoate + S-adenosyl-L-homocysteine.
Identifier: GO:0080150
Synonyms: S-adenosyl-L-methionine:benzoate carboxyl methyltransferase activity
Parent terms: is a O-methyltransferase activity
Aspect: molecular function
Evidence codes: IDA direct assay; IEA electronic annotation

Genes annotated directly (1):
- BSMT1 (S-adenosyl-L-methionine-dependent methyltransferases superfamily protein): enables, IDA PMID:14617060; IEA
